RNA exonuclease activity
Pseudomonas aeruginosa PAO1, Gene Ontology annotations

Catalysis of the sequential cleavage of mononucleotides from a free 5' or 3' terminus of an RNA molecule.

Identifier: GO:0004532
Synonyms: exoribonuclease activity
Parent terms: is a exonuclease activity; is a RNA nuclease activity
Child terms with annotated genes: RNA exonuclease activity, producing 5'-phosphomonoesters (9)
Aspect: molecular function
Evidence codes: IDA direct assay

Genes annotated directly (1):
- PA2138 (multifunctional non-homologous end joining protein LigD): enables, IDA PMID:15897197

Further genes annotated to more specific terms (9):
- orn (oligoribonuclease)
- PA1575 (hypothetical protein)
- PA3200 (hypothetical protein)
- pnp (polynucleotide phosphorylase)
- rnd (ribonuclease D)
- rnr (exoribonuclease R)
- rnt (ribonuclease T)
- rph (ribonuclease PH)
- sbcB (exonuclease I)
